myelin sheath
Danio rerio, Gene Ontology annotations

An electrically insulating fatty layer that surrounds the axons of many neurons. It is an outgrowth of glial cells: Schwann cells supply the myelin for peripheral neurons while oligodendrocytes supply it to those of the central nervous system.

Identifier: GO:0043209
Parent terms: is a cellular anatomical structure
Child terms with annotated genes: compact myelin (2)
Aspect: cellular component
Evidence codes: IBA biological aspect of ancestor; IDA direct assay; IEA electronic annotation; ISS sequence or structural similarity

Genes annotated directly (6):
- mpz (myelin protein zero): located in, IDA PMID:19126863
- mbpb (myelin basic protein b): located in, IDA PMID:24040667; IEA
- pllp (plasmolipin): located in, ISS; IEA
- mbpa (myelin basic protein a): located in, IDA PMID:19503091; IDA PMID:24040667; IEA
- sirt2 (sirtuin 2 (silent mating type information regulation 2, homolog) 2 (S. cerevisiae)): located in, ISS
- plp1b (proteolipid protein 1b): is active in, IBA

Further genes annotated to more specific terms (1):
ncmap
